Gene set: supraglottis cancer
Species: Homo sapiens
Database: Harmonizome dataset DISEASES Text-mining Gene-Disease Association Evidence Scores
Set type: disease
Association: gene-disease associations from automated text-mining of biomedical literature
Measurement: association by text-mining

Genes (58):
- CD6 (CD6 molecule)
- SSNA1 (SS nuclear autoantigen 1)
- BLOC1S4 (biogenesis of lysosomal organelles complex 1 subunit 4)
- PDE8B (phosphodiesterase 8B)
- MMP15 (matrix metallopeptidase 15)
- COL14A1 (collagen type XIV alpha 1 chain)
- LYVE1 (lymphatic vessel endothelial hyaluronan receptor 1)
- MMP16 (matrix metallopeptidase 16)
- MIR19A (microRNA 19a)
- PDPN (podoplanin)
- TPBG (trophoblast glycoprotein)
- THBS2 (thrombospondin 2)
- CTSD (cathepsin D)
- DGCR8 (DGCR8 microprocessor complex subunit)
- YARS1 (tyrosyl-tRNA synthetase 1)
- LST1 (leukocyte specific transcript 1)
- HTN3 (histatin 3)
- TIE1 (tyrosine kinase with immunoglobulin like and EGF like domains 1)
- ETS2 (ETS proto-oncogene 2, transcription factor)
- CD2 (CD2 molecule)
- ETV4 (ETS variant transcription factor 4)
- RXRA (retinoid X receptor alpha)
- ITGA6 (integrin subunit alpha 6)
- B4GALT5 (beta-1,4-galactosyltransferase 5)
- FLT4 (fms related receptor tyrosine kinase 4)
- ZNF135 (zinc finger protein 135)
- CFD (complement factor D)
- MMP10 (matrix metallopeptidase 10)
- TP53 (tumor protein p53)
- CTSL (cathepsin L)
- ETS1 (ETS proto-oncogene 1, transcription factor)
- PGRMC1 (progesterone receptor membrane component 1)
- MMP12 (matrix metallopeptidase 12)
- SERPING1 (serpin family G member 1)
- MIB1 (MIB E3 ubiquitin protein ligase 1)
- KRT8 (keratin 8)
- MIR21 (microRNA 21)
- COL17A1 (collagen type XVII alpha 1 chain)
- CD27 (CD27 molecule)
- CD44 (CD44 molecule (IN blood group))
- MMP14 (matrix metallopeptidase 14)
- ENO2 (enolase 2)
- TNC (tenascin C)
- VEGFC (vascular endothelial growth factor C)
- F8 (coagulation factor VIII)
- PCNA (proliferating cell nuclear antigen)
- MMP7 (matrix metallopeptidase 7)
- MMP8 (matrix metallopeptidase 8)
- MMP2 (matrix metallopeptidase 2)
- SMUG1 (single-strand-selective monofunctional uracil-DNA glycosylase 1)
- CDKN2A (cyclin dependent kinase inhibitor 2A)
- FN1 (fibronectin 1)
- ACP3 (acid phosphatase 3)
- CTSB (cathepsin B)
- PROM1 (prominin 1)
- MUC1 (mucin 1, cell surface associated)
- TSPO (translocator protein)
- MMP1 (matrix metallopeptidase 1)
